Relations of Homo sapiens MGAM2 in curated interaction databases, through Pathway Commons

MGAM2 interacts with BIRC3 (BioGRID) [PMID 30948266]; OBSL1 (BioGRID) [PMID 31343991]; SMC4 (IntAct/BioGRID) [PMID 30021884].